Organism: Homo sapiens
Source: Harmonizome dataset Reactome Pathways 2024
Set type: pathway
Association: protein-pathway associations from curated pathways
Measurement: association by literature curation

Genes (25):
- HBEGF (heparin binding EGF like growth factor)
- TGFA (transforming growth factor alpha)
- EGFR (epidermal growth factor receptor)
- NRAS (NRAS proto-oncogene, GTPase)
- SHC1 (SHC adaptor protein 1)
- EREG (epiregulin)
- PIK3R1 (phosphoinositide-3-kinase regulatory subunit 1)
- UBC (ubiquitin C)
- AREG (amphiregulin)
- RPS27A (ribosomal protein S27a)
- UBB (ubiquitin B)
- BTC (betacellulin)
- CDC37 (cell division cycle 37, HSP90 cochaperone)
- PIK3CA (phosphatidylinositol-4,5-bisphosphate 3-kinase catalytic subunit alpha)
- GAB1 (GRB2 associated binding protein 1)
- PLCG1 (phospholipase C gamma 1)
- EGF (epidermal growth factor)
- EPGN (epithelial mitogen)
- GRB2 (growth factor receptor bound protein 2)
- UBA52 (ubiquitin A-52 residue ribosomal protein fusion product 1)
- HSP90AA1 (heat shock protein 90 alpha family class A member 1)
- KRAS (KRas proto-oncogene, GTPase)
- HRAS (HRas proto-oncogene, GTPase)
- CBL (Cbl proto-oncogene)
- SOS1 (SOS Ras/Rac guanine nucleotide exchange factor 1)

Gene set: Signaling by EGFR in Cancer
Link: https://reactome.org/PathwayBrowser/#/R-HSA-1643713
